# Chronic viral hepatitis

Organism: Homo sapiens
Source: DisGeNET, all sources
Class: Disease or Syndrome

Score below 0.1, mostly text-mined (59):
HFE IFNA1 IFNA13 FBL FOXP3 PNPLA3 IFNL3 ALPP ATHS ATM CDKN1A COMP CCN2 DLAT EGF GAPDH GPT HLA-A HSPG2 HTR2C IFNA2 IL1B IL6 IL17A CXCL10
LEP LEPR CD180 MUC6 NOS2 PDCD1 SDC2 SLPI TERT TFRC TGFA THPO TNF TP53 XRCC1 ADIPOQ TNFSF13B CCL27 FGL2 KLRK1 ATRNL1 PDLIM3 TLR7 TM6SF2 NAT10
SLC12A9 AICDA TIPE2 ASRGL1 NLRP3 IFNL1 MIR122 RNA28SN5 KLRC4-KLRK1

UMLS: C0276623
